HP_DECREASED_ABSENT_ANKLE_REFLEXES
Homo sapiens, MSigDB 2026.2.Hs, Human Phenotype Ontology

Decreased/absent ankle reflexes

Exact source: HP:0200101

Members (62):
AARS1, MMADHC, RAI1, GNB4, SCN10A, XK, ALDH18A1, MPV17, PEX10, OPA3, RAB7A, PGM3, PMP2, RRM2B, SCO2, PLEKHG4, GJB1, CCDC47, ATP6AP2, SCN11A, TWNK, KLHL9, SIGMAR1, SMN2, SMN1,
CADM3, PDK3, HSPB3, TOR1A, MORC2, HINT1, ATXN3, ARHGAP19, DYSF, VPS13A, NDC1, COX18, VCP, GNE, PMP22, REEP1, SQSTM1, WARS1, CTSA, NEFL, OPA1, COG8, ARL6IP1, BAG3, KLC2,
POLG2, MFN2, GBE1, HSPB8, SACS, MRE11, SLC25A4, POLG, RTN2, HARS1, SCN9A, RFC1
